# nucleus (part 4 of 9)

Organism: Mus musculus
Source: Gene Ontology annotations
Aspect: cellular component
Further genes annotated only to more specific terms: 3701
Evidence codes: EXP inferred from experiment; IBA biological aspect of ancestor; IC inferred by curator; IDA direct assay; IEA electronic annotation; IEP expression pattern; IGI genetic interaction; IMP mutant phenotype; IPI physical interaction; ISA sequence alignment; ISO sequence orthology; ISS sequence or structural similarity; NAS non-traceable author statement; TAS traceable author statement

A membrane-bounded organelle of eukaryotic cells in which chromosomes are housed and replicated. In most cells, the nucleus contains all of the cell's chromosomes except the organellar chromosomes, and is the site of RNA synthesis and processing. In some species, or in specialized cell types, RNA metabolism or DNA replication may be absent.

Genes annotated directly, continued:
- Gata1: is active in, IBA | located in, IDA PMID:15613485; IDA (part of dendritic cell) PMID:17505015; IDA PMID:21245044; IDA (part of Sertoli cell; part of seminiferous tubule) PMID:7924983; 4 more
- Fbxo32: is active in, IBA | located in, IDA PMID:21611832; ISS; IEA; ISO; 1 more
- Fem1b: is active in, IBA | located in, IDA PMID:19796622; ISS; IEA; ISO
- Coil: located in, IEA; ISO | part of, IDA PMID:28337219
- Csrnp2: is active in, IBA | located in, IDA PMID:17726538; IEA; ISO
- Ifi211: located in, EXP PMID:15342947; IEA; ISO PMID:19158679
- Dhx33: located in, ISS; IEA; ISO | is active in, EXP PMID:29864424
- Dyrk1a: is active in, IBA; ISO | located in, IDA (part of astrocyte of the forebrain; part of telencephalon; part of neuron; part of telencephalon; part of pyramidal neuron) PMID:21878370; IDA PMID:9070862; ISS; ISO
- Dtx3l: colocalizes with, ISO | located in, ISS; IEA; ISO
- Des: located in, IDA PMID:26787680; IEA
- Sprr2f (small proline-rich protein 2F): located in, IDA PMID:19301398
- Syf2: located in, IDA PMID:12437976; IEA; ISO
- Fbxo42: is active in, IEA; ISO | located in, IEA
- Ago2: is active in, IBA | located in, IDA PMID:22053081; IEA; ISO
- Cbfa2t3: is active in, ISS; IBA; ISO
- Sox1: is active in, IBA | located in, IDA (part of epithelial cell; part of lens vesicle anterior epithelium) PMID:9512512; IDA (part of crystallin accumulating cell; part of eye) PMID:9512512; IDA (part of crystallin accumulating cell; part of lens fiber) PMID:9512512; IEA
- Hemk2: located in, EXP PMID:16684535; IDA PMID:19116772; IEA; ISO
- Rcan1: is active in, IBA | located in, IDA PMID:10722714
- Zfta: located in, IDA PMID:35087169; IEA
- Rbm6: is active in, IBA | located in, IDA PMID:11555636; IEA
- Ctcf: is active in, IBA | located in, IDA (part of spermatocyte; part of testis) PMID:12011441; IDA PMID:12075007; IDA PMID:15572351; IEA; 1 more
- Pou3f2: located in, IDA PMID:12782656; IEA
- H1f4: is active in, IBA | located in, IDA PMID:22868987; ISS; IEA; ISO
- Tgif1: is active in, IBA | located in, IDA PMID:21503901; IEA
- Jmjd6: is active in, IDA PMID:33443146; IBA | located in, IDA PMID:14729065; IDA PMID:21060799; IEA; ISO
- Pcgf1: located in, IDA PMID:28596365; ISS; IEA; ISO
- Pbx4: is active in, IBA | located in, IC PMID:17875925; IEA
- Cenph: is active in, IBA | located in, IDA PMID:10488063; NAS PMID:36085283; IEA; ISO
- Ptk6: located in, IDA PMID:12200423; IDA PMID:12833144; IEA; ISO
- Tcirg1 (T cell, immune regulator 1, ATPase, H+ transporting, lysosomal V0 protein A3): located in, IDA PMID:22245629
- Suds3: located in, NAS PMID:28554894; ISS; IEA; ISO
- Dnajb11: located in, IDA PMID:11584023; ISO
- Ranbp10: located in, EXP PMID:18347012; IEA; ISO
- Cmas: located in, IDA PMID:9689047; IEA; ISO; ISO PMID:11602804
- Sgms1: located in, TAS PMID:14976195
- H1f0: is active in, IBA | located in, IDA PMID:12606334; IDA PMID:22868987; IDA (part of 2-cell stage embryo) PMID:9067599; ISS; 2 more
- Brms1: located in, NAS PMID:28554894; ISS; IEA; ISO
- Dusp14: located in, ISS PMID:18385140
- Slfn9 (schlafen 9): located in, IDA PMID:18355440; ISO
- Timeless: located in, EXP PMID:10231394; EXP PMID:10428031; IDA PMID:12875843; IDA (part of epithelial cell of lung; part of lung) PMID:12950082; 5 more
- Kdm1a: is active in, IBA; ISO | located in, IDA PMID:19497860; IDA PMID:28053041; EXP PMID:33980486; IEA; 2 more
- Hmgb4: is active in, IBA | located in, EXP PMID:25609838; IEA
- Capg: located in, EXP PMID:8293478; IEA; ISO
- Virma: located in, NAS PMID:29507755; IDA PMID:29547716
- Ptk2: located in, IDA PMID:18206965; IEA; ISO
- Stpg4: located in, IDA (part of spermatid; part of testis) PMID:16571911; IDA (part of secondary oocyte; part of ovary) PMID:16571911; IDA (part of primary spermatocyte; part of testis) PMID:16571911; EXP PMID:23560077; 1 more
- Psme3: located in, EXP PMID:12650640; IEA
- Nxf1: is active in, IBA | located in, IDA PMID:15820316; IEA; ISO
- Zbtb8os: is active in, ISO | located in, ISS; IEA
- Klf2: is active in, IBA | located in, IDA (part of epithelial cell of lung; part of lung) PMID:22001906; IEA
- Sp3: is active in, IBA | located in, IDA PMID:15282343; IDA PMID:15817708; IEA; ISO
- Pcbp1: is active in, IBA | located in, IDA (part of brain) PMID:15836633; IDA (part of neuron) PMID:16979592; ISS; IEA; 1 more
- Stox1: is active in, IBA | located in, IDA (existence overlaps inner ear development; part of auditory hair cell) PMID:25677106; IEA; ISO
- Aimp2: located in, IDA PMID:12819782; EXP PMID:18695251; IEA
- Tra2b: located in, IDA (part of retinal cone cell; part of retina) PMID:23932931; IDA PMID:28785060; IDA (part of spermatocyte; part of testis) PMID:22194695; IDA (part of spermatid; part of testis) PMID:22194695; 3 more
- Brms1l: located in, NAS PMID:28554894; IEA
- Myog: is active in, IBA | located in, IDA (part of somite 08 dermomyotome) PMID:16554364; IDA (part of somite 09 dermomyotome) PMID:16554364; IDA (part of somite 10 dermomyotome) PMID:16554364; IDA (part of somite 11 dermomyotome) PMID:16554364; 7 more
- Akirin1: is active in, IBA | located in, ISS; IEA; ISO; ISO PMID:18066067
- Cebpa: is active in, IBA | located in, IDA PMID:11672531; IDA PMID:11940593; IDA (part of liver) PMID:15073037; IDA (part of hepatocyte; part of liver) PMID:15519652; 10 more
- Pou5f1: is active in, IDA PMID:23798425 | located in, IDA (part of germ cell) PMID:12641567; IC PMID:12665572; IDA (part of epiblast cell) PMID:14502573; IDA (part of early embryonic cell (metazoa); part of 4-8 cell stage embryo) PMID:15183310; 41 more
- Epas1 (endothelial PAS domain protein 1): is active in, IBA | located in, IDA (part of brain) PMID:12464608; IDA (part of capillary endothelium) PMID:12464608; IDA PMID:21546903; IEA
- Phc1: is active in, IBA | located in, IDA PMID:14557078; IEA; ISO
- Apex1 (apurinic/apyrimidinic endonuclease 1): is active in, IBA | located in, IDA PMID:14594818; ISS; IEA; ISO
- Platr32: is active in, IDA PMID:26048247
- Gsx1: is active in, IBA | located in, IC PMID:8631293; IEA
- Sox2: is active in, IBA | located in, IDA (part of inner cell mass) PMID:12514105; IC PMID:12665572; IDA (part of neuroblast (sensu Vertebrata)) PMID:16631155; IDA PMID:16932809; 27 more
- Gtf2i: is active in, IBA | located in, IDA PMID:22899722; IDA (part of pyramidal neuron; part of hippocampus pyramidal cell layer) PMID:14751286; IDA PMID:17052463; ISO; 1 more
- Txnrd1: located in, IDA PMID:10721726; ISO
- Cbx5: located in, IDA PMID:10318760; IDA PMID:17284516; IEA; ISS; 1 more
- Nfkbia: located in, IDA PMID:11799106; ISS; IEA; ISO
- Chd4 (chromodomain helicase DNA binding protein 4): is active in, IBA | located in, IDA (part of early embryonic cell (metazoa); part of embryo) PMID:20720167; ISS; IEA; ISO
- Sall1: is active in, IBA | located in, IDA PMID:11688560; IDA PMID:11836251; IDA (part of interneuron; part of main olfactory bulb) PMID:18260139; EXP PMID:19483677; 3 more
- Ppp1r1b: located in, IDA (part of striatum neuron) PMID:18496528
- Pdgfra: located in, IDA (part of embryo) PMID:21146513; ISS; ISO
- Sin3b: located in, IDA PMID:20170641; NAS PMID:28554894; IDA PMID:8649810; IDA PMID:10620510; 1 more
- Nfatc1: is active in, IDA PMID:23259949; IDA PMID:32569872; IBA; ISO | located in, IDA PMID:10903175; IDA PMID:11782539; IDA PMID:12970181; IDA PMID:15304486; 19 more
- Sqstm1: located in, EXP PMID:16286508; IEA; ISO
- Ngly1: is active in, IBA | located in, ISS PMID:10831608
- Gm11690: is active in, IDA PMID:34435359
- Mdc1: is active in, IBA | located in, ISS; IEA; ISO; ISO PMID:15604234; 2 more
- Lncbate10: is active in, IDA PMID:25921091 | located in, IDA PMID:28763438
- Nasp: located in, IDA PMID:10893414; IDA PMID:12509435; EXP PMID:16728391; IEA
- Zfp36l2: located in, IDA PMID:11796723; IDA PMID:22367205; IDA PMID:24733888; IEA; 1 more
- Hmox1: located in, IDA PMID:17430897; ISO
- Cbx7: located in, EXP PMID:14647293; IDA PMID:16537902; IEA; ISO
- Fbxo25: is active in, IBA | located in, IDA PMID:16714087; IEA; ISO
- Sox18: is active in, IBA | located in, IDA PMID:11554755; IC PMID:12446692; IDA PMID:18931657; IEA; 1 more
- Usp47: is active in, IBA; ISO
- Phox2a: is active in, IBA | located in, IDA PMID:12023301; IDA PMID:18076286; IEA
- Twist1: is active in, IBA | located in, IDA (part of mesenchymal stem cell) PMID:16100003; IDA (part of somatic stem cell) PMID:16100003; IEA; ISO
- Cys1: located in, IDA (part of kidney collecting duct cell) PMID:24349431
- Jak2: located in, IDA PMID:15156153; ISS; IEA; ISO
- Prpf40a: located in, IDA PMID:11092755
- Sox4: is active in, IBA | located in, IDA (part of hindgut) PMID:15645444; IDA (part of colon) PMID:15645444; IDA (part of islets of Langerhans) PMID:16306355; IDA PMID:17875931; 3 more
- Prdm6: is active in, IBA | located in, IDA PMID:16537907; IEA
- Orc1 (origin recognition complex, subunit 1): located in, TAS PMID:10835370; IEA
- Akap7: located in, IDA PMID:12804576; IEA; ISO
- Usp46 (ubiquitin specific peptidase 46): is active in, IBA | located in, ISO PMID:26811477
- Smpx: located in, IDA PMID:11401441
- Lbh: is active in, IBA | located in, IDA PMID:11336496; IDA PMID:25655704; IEA; ISO | part of, IDA PMID:11336496
- Foxc1 (forkhead box C1): is active in, IBA | located in, EXP PMID:22493429; IDA PMID:25808752; ISS; IEA; 3 more
- Spag16: located in, IDA (part of spermatid; part of testis) PMID:15328412
- Hes1: is active in, IBA | located in, IDA (part of lung) PMID:10952889; IDA PMID:12666205; IDA PMID:15156153; IDA (part of stromal cell; part of hindgut) PMID:15645444; 9 more
- Spry2: located in, IDA (part of cardiocyte) PMID:18508928
- Smad9: located in, IDA PMID:18776146; IDA PMID:19103752; IDA (part of liver) PMID:19252488; IDA PMID:19793887; 1 more
- Bhlhe40: is active in, IBA | located in, IDA PMID:12297495; ISS; IEA; ISO
- Adcy10: located in, EXP PMID:12475901; ISS; IEA; ISO
- Hand2: is active in, IBA | located in, IDA PMID:19144722; IEA
- Pkd1: located in, IDA (part of epithelial cell; part of metanephros) PMID:15545994; IDA (part of mesenchymal stem cell; part of metanephros) PMID:15545994
- Ago4: is active in, IBA | located in, IDA PMID:22863743
- Foxb1: is active in, IBA | located in, EXP PMID:27292133; IDA (part of liver) PMID:8306889; IEA
- Npm1: is active in, ISO | located in, IDA PMID:16648475; ISS; IEA; ISO
- Ect2: is active in, IBA | located in, IDA PMID:17904126; IEA; ISO
- Mis12: located in, NAS PMID:21633384; IEA; ISO
- Crx: is active in, IBA | located in, IDA (part of retina) PMID:15689355; IDA PMID:16574740; IEA
- Tent2: located in, IDA (part of liver) PMID:17927953; IEA
- Neurod1: is active in, IBA | located in, IDA (part of epithelial cell; part of rest of otocyst epithelium) PMID:11891657; IC PMID:12368292; IDA (part of future neurohypophysis) PMID:18388149; IEA; 1 more
- Dgkz: located in, EXP PMID:20023381; ISS; IEA; ISO
- Dmrt2: is active in, IBA | located in, EXP PMID:17605809; IEA; ISO PMID:10021344
- Hormad1: located in, IDA PMID:19686734; IDA PMID:19851446; IEA; ISO
- Hmg20b (high mobility group 20B): is active in, IBA | located in, NAS PMID:10773667; IEA
- Rbfox3: is active in, IBA | located in, IDA PMID:1483388; IDA PMID:15148382; IDA PMID:16314515; IDA (part of pyramidal neuron; part of hippocampus) PMID:17301088; 12 more
- Cops2: located in, IDA PMID:12522100; IDA PMID:12606288; IEA; ISO
- Hsph1: is active in, IDA PMID:25088258; IBA | located in, EXP PMID:10865058; IDA PMID:17643418; IDA PMID:19028714; IDA PMID:19754877; 1 more
- Atxn3: is active in, IBA | located in, IDA PMID:18353661; IDA (part of fibroblast) PMID:19843543; IDA PMID:20347968; ISS; 2 more
- Dysf (dysferlin): located in, IDA PMID:20724702
- Mafa: is active in, IBA | located in, IDA PMID:12368292; IDA PMID:12917329; EXP PMID:14973194; IDA PMID:17928203; 3 more
- Firre: is active in, IDA PMID:26048247
- Dmwd: is active in, IBA | located in, EXP PMID:12691844; ISS; IEA; ISO
- Zfp319: is active in, IBA | located in, IDA PMID:11161788; IEA
- Phf14 (PHD finger protein 14): is active in, IBA | located in, IDA PMID:22730381; IEA; ISO
- Pthlh (parathyroid hormone-like peptide): located in, ISS; IEA; ISO | part of, IDA PMID:26859332
- Frmd8: located in, ISO PMID:29897333
- Zfp819: located in, IDA PMID:25827285; IEA
- Pura: is active in, IDA (part of cardiac muscle cell) PMID:12933792; IBA | located in, IDA PMID:12972605; IDA PMID:15282343; IEA; ISO
- Eid1: located in, EXP PMID:11964378; ISO; IEA
- Nfs1: is active in, IBA | located in, IDA PMID:16847322; IEA; ISO
- Trps1: located in, IDA PMID:18363966; IEA; ISS; ISO
- Prkcz: located in, IDA (part of 2-cell stage embryo) PMID:10882525; IDA (part of 4-8 cell stage embryo) PMID:10882525
- Zfp64: is active in, IBA | located in, IDA PMID:18430783; IEA; ISO
- Fos: is active in, IBA | located in, IDA PMID:11747369; IC PMID:11925568; IDA (part of arcuate nucleus) PMID:7595148; ISO; 2 more | part of, IDA PMID:26475860
- Mcrs1: located in, EXP PMID:31671403; EXP PMID:36951681; ISS; IEA; 1 more
- Itgb3bp: located in, NAS PMID:36085283; IEA
- Mixl1: is active in, IBA | located in, IDA PMID:12619131; IDA (part of embryonic stem cell) PMID:16403910; IEA
- Prdm1: is active in, IDA PMID:16699504; IBA | located in, IDA (part of hair follicle cell; part of hair follicle) PMID:16901790; IDA PMID:32741026; EXP PMID:8168136; IDA PMID:18845144; 2 more
- Id3: is active in, IBA | located in, IMP PMID:23523789; IEA
- Pou4f2: located in, IDA (part of podocyte) PMID:12609742; IDA PMID:17668438; IDA (part of retinal ganglion cell; part of retina) PMID:18434421; IDA (part of retinal ganglion cell; part of retina) PMID:19389377; 4 more
- Psma6: is active in, IBA; ISO | located in, EXP PMID:22078707; IEA; ISO
- Mir208b (microRNA 208b): located in, IDA PMID:24137001
- Myod1: is active in, IDA PMID:26658965; IBA | located in, IDA PMID:11711431; IDA PMID:12878168; IDA PMID:16901893; TAS PMID:1846704; 6 more
- Tfap2a: is active in, IBA | located in, IDA (part of epithelial cell; part of nose) PMID:10842061; IDA (part of basal cell; part of epidermis) PMID:16449191; IDA (part of lens epithelial cell; part of lens) PMID:18224708; IDA (part of pharynx mesenchyme) PMID:18723448; 4 more
- Prkaa1: is active in, IBA | located in, IDA PMID:19833968; IEA; ISO
- Samsn1: is active in, IBA | located in, IDA PMID:20478393; IEA; ISO
- Diaph1: located in, IDA PMID:23558171; IEA
- Ryk: located in, IDA PMID:19000841; IEA
- Cmtm2a: located in, IPI with Ar PMID:14576337
- Rad9b (RAD9 checkpoint clamp component B): located in, IEA; ISO PMID:14500360
- Kat2b: is active in, IDA PMID:21084751 | located in, IDA PMID:15509593; IDA (part of cardiac muscle cell; part of heart) PMID:18250163; IDA PMID:19773423; IEA; 2 more
- Hipk1: is active in, IBA | located in, EXP PMID:12529400; EXP PMID:18219322; EXP PMID:20579985; IEA; 2 more
- Nanos3: located in, IDA PMID:19861488; IDA PMID:21421998; IEA; ISO
- Dek (DEK proto-oncogene): is active in, IBA | located in, IDA PMID:22358842; ISO; IEA
- Wee1: is active in, ISS; IBA; IEA; ISO | located in, IEA; ISS
- Iqgap1: is active in, IBA | located in, IDA PMID:20883816; IEA; ISO
- Bcl2l15: is active in, IBA | located in, IDA PMID:17412810
- Tex19.2: is active in, IBA | located in, IDA PMID:18096721
- Poln: located in, ISS; IEA; ISO; ISO PMID:12794064
- Rnf8: is active in, IBA | located in, IDA PMID:28552346; IEA; ISS; ISO
- Lgals9: is active in, IBA | located in, IDA (part of decidua) PMID:23242525; IEA; ISO
- Isg20: is active in, IBA | located in, EXP PMID:30232164; ISS; IEA; ISO
- Ooep: located in, IDA PMID:29125140; IEA; ISO
- Fam124b: located in, EXP PMID:23285124; IEA; ISO
- Snai3: is active in, IBA | located in, IDA PMID:16735694; IEA
- Ercc8: is active in, ISS; ISO | located in, ISO; ISS; IEA
- Pelp1: is active in, IBA | located in, EXP PMID:11481323; EXP PMID:22872859; IEA; ISO
- Snrnp35: located in, IEA; ISS PMID:18559850
- Zfp296: is active in, IBA | located in, IDA PMID:24161396; IEA
- Scrt1: is active in, IBA | located in, IDA PMID:23434913; IEA
- Msx3: is active in, IBA | located in, IDA PMID:11115394; IEA
- Zbtb11: is active in, IBA | located in, ISS
- Mecr: located in, ISO; ISO PMID:9795230
- Ptgs2os: located in, IDA (part of bone marrow macrophage) PMID:23907535
- Ets1: is active in, IBA | located in, IDA PMID:12119294; ISS; IEA; ISO
- Diaph3: located in, IDA PMID:19117945; IDA PMID:23558171; IEA; ISO
- Sfr1: located in, IDA PMID:20976249; IEA; ISO
- Tars3: located in, IDA PMID:29579307; IEA
- Ogt: is active in, IDA PMID:21471514 | located in, EXP PMID:24563466; NAS PMID:28554894; EXP PMID:29465778; TAS PMID:9083067; 3 more
- Prpf6: located in, IEA; ISO; ISO PMID:16414017
- Rnf6: is active in, IBA | located in, EXP PMID:11971979; ISS; IEA; ISO
- Cops5: located in, EXP PMID:10721695; IEA; ISO
- Atoh1: is active in, IBA | located in, IDA PMID:10648228; IEA
- Bap1 (Brca1 associated protein 1): located in, EXP PMID:34170818; ISS; IEA; ISO; 1 more
- Prag1: located in, IDA PMID:25038227; IEA
- Alox5ap: located in, IDA PMID:19075240
- Cypt4: located in, IDA (part of testis) PMID:17662146
- Smarcb1 (SWI/SNF related BAF chromatin remodeling complex subunit B1): is active in, IBA | located in, IDA (part of Sertoli cell; part of gonad) PMID:16787967; IDA (part of germ cell; part of gonad) PMID:16787967; IDA (part of somatic stem cell; part of gonad) PMID:16787967; ISO; 1 more
- Wdr11 (WD repeat domain 11): located in, IDA PMID:29263200; ISS; IEA; ISO
- Noct: located in, IDA PMID:23449310; IEA
- Pknox2: is active in, IBA | located in, IDA (part of mesenchymal stem cell; part of embryo) PMID:15339927; IDA (part of epithelial cell; part of pancreas primordium) PMID:17049510; IDA (part of mesenchymal stem cell; part of pancreas primordium) PMID:17049510; IEA
- Nkx2-2: is active in, IBA | located in, IDA PMID:14573534; IDA PMID:16306355; IDA PMID:18076286; IDA (part of motor neuron; part of future spinal cord) PMID:9230312; 1 more
- Nucks1: located in, IDA PMID:11298763; IDA PMID:3000779; ISS; IEA; 1 more
- Gps2: located in, IDA (part of brain) PMID:18218630; IDA PMID:22424771; IDA PMID:22666460; IDA PMID:26070566; 3 more
- Sap30bp: is active in, IBA | located in, EXP PMID:1459361; ISS; IEA; ISO
- Scml2: is active in, IBA | located in, IDA (part of spermatogonium) PMID:25634095; IDA (part of spermatocyte) PMID:25634095; IEA; ISO
- Tcf20: is active in, IBA | located in, IDA PMID:7760812; IDA PMID:10849425; IEA; ISO
- Nxn: is active in, IBA | located in, EXP PMID:10903915; IDA PMID:9119370; IEA
- Brwd1: is active in, IBA | located in, IDA PMID:12889071; IEA; ISO
- Bcl2: located in, IDA PMID:7945396; IDA (part of astrocyte; part of brain) PMID:7953633; IDA (part of neuron; part of brain) PMID:7953633; IDA (part of brain) PMID:8030757; 4 more
- Fhl2: is active in, IBA | located in, IDA PMID:12151099; IDA PMID:15509787; EXP PMID:20013826; IEA; 1 more
- Sp100: located in, IEA; ISS; ISO; ISO PMID:17332504
- Ercc2: is active in, IBA | located in, IDA PMID:17952069; IEA; ISS; ISO
- Nr2f1: is active in, IBA | located in, IDA (part of interneuron; part of cerebral cortex) PMID:15548577; IDA (part of GABAergic neuron; part of cerebral cortex) PMID:15548577; IEA; ISO
- Crem: located in, IDA PMID:14585816; IEA
- Zglp1: is active in, IBA | located in, IDA PMID:16982049; IEA
- Uvssa: is active in, ISS; IEA; ISO
- 1700013H16Rik: located in, IDA PMID:23810942; ISO
- Rarg: is active in, IBA | located in, IDA PMID:15327771; IDA PMID:1655807; IEA; ISO
- Sarnp: is active in, IBA | located in, IDA (part of gonadtroph) PMID:18480465; IEA
- Msi1: located in, IDA (part of sensory epithelial cell; part of cochlear duct) PMID:15076722; IDA (part of sensory epithelial cell; part of inner ear labyrinth) PMID:15076722; IDA (part of sensory epithelial cell; part of internal spiral sulcus) PMID:15076722; IDA (part of Hensen cell; part of cochlear duct) PMID:15076722; 5 more
- Morc3 (microrchidia 3): is active in, IBA | located in, IDA (part of fibroblast) PMID:17332504
- Zfp128: is active in, IBA | located in, IDA PMID:12370310; IEA
- Srcap: is active in, ISO | located in, IEA; ISO
- Fbxl3: is active in, IBA | located in, IDA PMID:17463252; IDA PMID:23452855; IDA PMID:23452856; IDA PMID:26776516; 1 more
- 1700020L24Rik (RIKEN cDNA 1700020L24 gene): located in, IDA PMID:42276287; IEA; ISO
- Mapk14: is active in, IBA | located in, IDA PMID:10601328; IDA PMID:15304486; IEA; ISO
- Hells: is active in, IBA | located in, EXP PMID:10781083; IDA PMID:11555636; EXP PMID:14517253; EXP PMID:14612388; 2 more
- Slfn5: located in, IDA PMID:18355440
- Kmt5c: is active in, IBA | located in, EXP PMID:15145825; IEA
- Npas4: is active in, IBA | located in, IDA PMID:15363889; IDA PMID:24201284; IEA
- Gins1: located in, IDA PMID:16338220; NAS PMID:17467990; NAS PMID:22474384; ISS; 2 more
- Tipin: located in, IDA PMID:12875843; IEA; ISS; ISO
- Msh2: is active in, IBA | located in, IDA PMID:14744764; IC PMID:7628020; IDA PMID:9443401; ISS; 2 more
- Hmgn5: located in, IDA PMID:24392144; IEA
- Syce3: located in, IDA PMID:21637789; IEA
- Dazap1: is active in, IBA | located in, IDA (part of spermatocyte) PMID:12185095; IDA (part of spermatid) PMID:12185095; IDA PMID:15081113; IDA PMID:15700540; 1 more
- Otx2: is active in, IBA | located in, IDA (part of retinal ganglion cell; part of pigmented retinal epithelium) PMID:10891582; IDA (part of retinal bipolar neuron; part of retina inner nuclear layer) PMID:10891582; IDA (part of retina) PMID:10891582; IC PMID:15105370; 7 more
- Tcl1: is active in, IBA | located in, IDA (part of early embryonic cell (metazoa); part of 2-cell stage embryo) PMID:12181493; IDA (part of early embryonic cell (metazoa); part of 4-8 cell stage embryo) PMID:12181493; IEA
- Nqo1 (NAD(P)H dehydrogenase, quinone 1): is active in, IDA PMID:29934320
- H2al1a: is active in, IBA | located in, IDA (part of spermatid) PMID:17261847; IEA
- Trim66: is active in, IBA | located in, IDA PMID:15322135; IEA; ISO
- Clock: located in, EXP PMID:11779462; IDA PMID:12897057; EXP PMID:16980631; IDA PMID:17310242; 7 more
- Msl1: is active in, ISO | located in, EXP PMID:16119455; IDA PMID:17335777; IDA PMID:19390865; IDA PMID:24913909; 2 more
- Gckr: located in, IDA PMID:10588736; IDA PMID:10713097; IEA; ISO
- Esr2: is active in, IBA | located in, IDA (part of granulosa cell; part of ovary follicle) PMID:12801993; IDA (part of amygdala) PMID:14502087; IDA (part of amygdala) PMID:14552897; IEA; 2 more
- Mecp2: is active in, IBA | located in, IDA PMID:11809720; IDA PMID:14593184; IDA (part of astrocyte; part of cerebral cortex) PMID:15939091; IDA PMID:16199017; 8 more
- Mapk7: is active in, IBA | located in, IDA (part of fibroblast) PMID:18347059; IDA PMID:11139578; IEA; ISO
- Ccnl1: is active in, IBA | located in, EXP PMID:11683997; ISO; IEA
- Tfcp2l1 (transcription factor CP2-like 1): is active in, IBA | located in, IDA (part of duct epithelial cell; part of submandibular gland) PMID:17079272; EXP PMID:28577314; IEA; ISO
- Larp7: located in, IDA PMID:32017896; IEA; ISO
- Rex2: is active in, IBA | located in, IDA PMID:11555636; IEA
- Ptgis (prostaglandin I2 (prostacyclin) synthase): located in, IDA PMID:10385625; ISS; IEA; ISO
- Runx2 (runt related transcription factor 2): is active in, IBA | located in, IDA PMID:12434156; IDA PMID:12551949; IDA PMID:15150273; IDA (part of osteoblast) PMID:15565649; 8 more
- Hmx1: is active in, IBA | located in, IC PMID:5634; IEA
- Zfp110: is active in, IBA | located in, IDA PMID:10545116; IDA PMID:11750124; IDA PMID:16252010; IEA
- Hmgn1: is active in, IBA | located in, IDA (part of oocyte) PMID:11133167; IDA (part of basal cell; part of cornea epithelium) PMID:16466397; IEA
- Sf3b1 (splicing factor 3b, subunit 1): located in, IDA PMID:20153721; IDA PMID:23211737; ISS; IEA; 2 more
- Prdm4: is active in, IBA | located in, IDA (part of cerebral cortex) PMID:23048031; IEA
- Mlip: located in, EXP PMID:21498514; IDA PMID:22343712; IDA PMID:26436652; EXP PMID:33802236; 2 more
- Sf3b6: located in, IDA PMID:23211737; ISS; IEA; ISO
- Uimc1: located in, NAS PMID:20656689; ISS; IEA; ISO; 1 more
- Ralgapa1: located in, IDA PMID:12200424; IEA
- Ncaph: is active in, IDA PMID:25961503 | located in, IEA
- Khdc3 (KH domain containing 3, subcortical maternal complex member): located in, IDA PMID:25936915; IDA PMID:29125140; IDA PMID:33115731; IEA; 1 more
- Smarcd3: is active in, IBA | located in, IDA PMID:18816825; ISS; IEA; ISO
- Spred1: located in, EXP PMID:11493923; IEA; ISO
- Parp4: located in, TAS PMID:15169895; ISS; IEA; ISO
- Cidec: located in, EXP PMID:22245780; IEA
- Capn2: located in, IDA PMID:18415939
- Jmy: is active in, IBA | located in, IC PMID:10518217; IDA PMID:19287377; IEA
- Brd4: is active in, IBA | located in, IDA PMID:10938129; EXP PMID:12840145; IDA PMID:16109376; EXP PMID:17267518; 3 more
- Platr23: is active in, IDA PMID:26048247
- Prdm12: is active in, IBA | located in, ISS; IEA; ISO PMID:26005867
- Barhl2: is active in, IBA | located in, IDA PMID:14998930; IEA
- Rgn: is active in, IBA | located in, IDA PMID:12368201
- Foxf2: is active in, IBA | located in, IDA PMID:17261592; ISS; IEA; ISO
- Ppp2cb: located in, TAS PMID:10781942; ISS; IEA
- Dhfr: is active in, IDA PMID:19513116 | located in, ISS; IEA; ISO
- Kdm3a: located in, IDA PMID:17599069; IDA (part of spermatid; part of seminiferous tubule) PMID:17943087; IEA; ISO
- Cenpu: is active in, IBA | located in, IDA PMID:15116101; NAS PMID:36085283; IEA
- Prdm10: is active in, ISS; IBA; ISO | located in, ISS; IEA
- Klf4: is active in, IPI with Hdac3 PMID:32467224; IBA | located in, EXP PMID:10431239; IDA PMID:19796622; IDA PMID:24129709; IDA PMID:24161396; 4 more
- Tet1: is active in, IBA | located in, IDA PMID:19372391; IDA PMID:20639862; EXP PMID:25557551; EXP PMID:27916660; 4 more
- Plaat1: located in, IDA PMID:27623847; IEA; ISO
- Tex19.1: is active in, IBA | located in, IDA (part of early embryonic cell (metazoa); part of 4-8 cell stage embryo) PMID:18096721
- Dclre1c (DNA cross-link repair 1C): is active in, IBA | located in, IC PMID:12615897; IEA; ISO
- Six1: is active in, IBA | located in, IDA PMID:14628042; IDA PMID:9826681; ISS; IEA; 1 more
- Klf15: is active in, IBA | located in, IDA (part of adipocyte) PMID:12097321; IEA; ISO
- Nr4a1: is active in, IBA | located in, IDA PMID:12815108; IDA PMID:17434920; IDA PMID:18292087; EXP PMID:2555161; 3 more
- Jdp2: is active in, IBA | located in, IDA (part of fibroblast) PMID:17464331; IEA; ISO
- Ahrr: is active in, IBA | located in, IDA PMID:19251700; EXP PMID:9887096; IEA
- Nup153: located in, EXP PMID:38129135; IEA; ISO
- Platr19: is active in, IDA PMID:26048247
- Onecut2: is active in, IBA | located in, IC PMID:17400205; IEA
- Rbl1: located in, IDA PMID:10082561; IDA PMID:12853964; IEA
- Foxj1: is active in, IBA | located in, IDA (part of left lung epithelium) PMID:11724907; IDA PMID:14625387; IDA (part of pulmonary alveolar epithelial cell) PMID:16574095; IDA (part of ciliated epithelial cell; part of respiratory tract) PMID:17383628; 4 more
- Bend6: is active in, IBA | located in, IDA PMID:23571214; IEA
- Mphosph8: is active in, ISS; IBA; ISO | located in, EXP PMID:23416073; IEA; ISO
- Tc2n: is active in, IBA | located in, IDA PMID:11526914; IEA
- Smtnl1: located in, IDA PMID:20634291; IEA
- Ndufa13: located in, IDA PMID:10924506; IEA; ISO
- Fkbp5: located in, EXP PMID:11751894; IEA
- Dusp29: located in, IDA PMID:32639872; IEA
- Mid1ip1: is active in, IBA | located in, IDA PMID:15070402; IEA
- Kdm6a: located in, IDA PMID:22949634; IEA; ISO PMID:17500065
- Trpm7: located in, IDA PMID:24855944; IEA
- Cwc27: located in, IDA PMID:11555636; ISS; IEA
- Prkn (parkin RBR E3 ubiquitin protein ligase): located in, IDA PMID:24187134; ISS; IEA; ISO
- Tbx3 (T-box 3): is active in, IBA | located in, IDA (part of Rathke's pouch) PMID:18534921; IDA (part of infundibular recess of 3rd ventricle) PMID:18534921; IDA (part of atrioventricular canal) PMID:18723448; IDA (part of pharynx mesenchyme) PMID:18723448; 4 more
- Brca1: is active in, ISO | located in, NAS PMID:18171670; NAS PMID:20656689; NAS PMID:22369660; IDA (part of spermatocyte; existence overlaps leptotene; existence overlaps zygotene) PMID:31839538; 3 more
- Lrrc34: located in, EXP PMID:24435972; EXP PMID:24991885; IEA
- Plin2: located in, IDA PMID:10358026
- Ddx25: is active in, IBA | located in, IDA PMID:15096601; IDA PMID:16968703; IEA; ISO
- Npm2: located in, IDA PMID:12714744; ISS; IEA; ISO
- Ube4b: is active in, IBA | located in, IDA PMID:11435423; IEA
- Bex1: is active in, IBA | located in, IDA PMID:12911636; ISO; IEA; ISO PMID:15958283
- Hdac6: located in, IDA PMID:10873806; TAS PMID:12486003; IDA PMID:19893491; IDA PMID:35922041; 2 more
- Skp1: is active in, IBA; ISO | located in, IEA; ISO
- Nlrc5 (NLR family, CARD domain containing 5): is active in, IBA | located in, IDA PMID:20639463; IEA; ISO
- Brcc3: located in, NAS PMID:20656689; ISS; IEA; ISO
- Cebpe (CCAAT/enhancer binding protein epsilon): is active in, IBA | located in, IEA; ISO; ISO PMID:9593684
- Setd3: is active in, IBA | located in, EXP PMID:21832073; IEA; ISO
- Atoh7: is active in, IBA | located in, IMP PMID:33712461; IEA; ISO
- Esrra: is active in, IBA | located in, IDA PMID:18234909; IEA; ISS; ISO
- Trmt1l: is active in, ISS; IBA; ISO
- Ilf2: located in, IDA PMID:11804788; ISS; IEA; ISO

Identifier: GO:0005634
Synonyms: cell nucleus
Parent terms: is a intracellular membrane-bounded organelle
Child terms with annotated genes: nuclear envelope (553); nuclear microtubule (1); nuclear lumen (5894); nuclear inclusion body (13); germ cell nucleus (32); megasporocyte nucleus (1); pronucleus (24); nuclear protein-containing complex (2405)
